Organism: Dictyostelium discoideum
Source: Gene Ontology annotations
Aspect: biological process
Evidence codes: IBA biological aspect of ancestor; IEA electronic annotation

Genes annotated directly (1):
- DDB_G0283951 (hypothetical protein): involved in, IEA; IBA

Further genes annotated to more specific terms (2):
- DDB_G0278551 (hypothetical protein)
- DDB_G0280371 (hypothetical protein)

GO term: glycerol-3-phosphate metabolic process
The chemical reactions and pathways involving glycerol-3-phosphate, a phosphoric monoester of glycerol.
Identifier: GO:0006072
Synonyms: glycerol-3-phosphate metabolism
Parent terms: is a alditol phosphate metabolic process
Child terms with annotated genes: glycerol-3-phosphate biosynthetic process (2)
